# spermatogenic failure 56

Organism: Homo sapiens
Source: Rat Genome Database disease ontology annotations
Evidence codes: IAGP association of genotype and phenotype; ISS sequence or structural similarity

A spermatogenic failure characterized by male infertility due to multiple morphologic abnormalities of the flagella with severely reduced sperm motility that has material basis in homozygous or compound heterozygous mutation in the DNAH10 gene on chromosome 12q24.31.

Genes annotated directly (1):
- DNAH10 (dynein axonemal heavy chain 10): IAGP from ClinVar; IAGP from OMIM; IAGP from ClinVar PMID:25741868; 2 more

Identifier: DOID:0112336
Synonyms: DNAH10-RELATED CONDITION; SPGF56
Parent terms: is a autosomal recessive disease; is a spermatogenic failure
